Organism: Xenopus laevis
Source: Gene Ontology annotations
Aspect: biological process
Evidence codes: IEA electronic annotation

Genes annotated directly: acts upstream of or within, IEA (30):
- nog.L (noggin L homeolog)
- hes5.6.L (hairy and enhancer of split 5, gene 6 L homeolog)
- hes5.6.S (hairy and enhancer of split 5, gene 6 S homeolog)
- nog.S (noggin S homeolog)
- hes5.4.S (hairy and enhancer of split 5 gene 4 S homeolog)
- nog4.S (noggin 4 S homeolog)
- jag1.L (jagged 1 L homeolog)
- hes5.7.S (hairy and enhancer of split 5, gene 7 S homeolog)
- hes5.3.L (hes family bHLH transcription factor 5, gene 3 L homeolog)
- nog4.L (noggin 4 L homeolog)
- hes5.5.L (hairy and enhancer of split 5 gene 5 L homeolog)
- ovol2.L (ovo like zinc finger 2 L homeolog)
- hes5.7.L (hairy and enhancer of split 5, gene 7 L homeolog)
- hes5.10.S (hairy and enhancer of split 5 gene 10 S homeolog)
- jag1.S (jagged 1 S homeolog)
- hes5.2.S (hairy and enhancer of split 5, gene 2 S homeolog)
- hes5.5.S (hairy and enhancer of split 5 gene 5 S homeolog)
- nog2.L (noggin 2 L homeolog)
- ovol2.S (ovo like zinc finger 2 S homeolog)
- hes5.8.S (hairy and enhancer of split 5, gene 8 S homeolog)
- hes5.9.L (hairy and enhancer of split 5, gene 9 L homeolog)
- hes5.4.L (hairy and enhancer of split 5 gene 4 L homeolog)
- hes5.L (hes family bHLH transcription factor 5 gene 1 L homeolog)
- hes5.9.S (hairy and enhancer of split 5, gene 9 S homeolog)
- hes5.10.L (hairy and enhancer of split 5 gene 10 L homeolog)
- hes5.3.S (hes family bHLH transcription factor 5, gene 3 S homeolog)
- hes5.S (hes family bHLH transcription factor 5 gene 1 S homeolog)
- nog2.S (noggin 2 S homeolog)
- hes5.8.L (hairy and enhancer of split 5, gene 8 L homeolog)
- hes5.2.L (hairy and enhancer of split 5, gene 2 L homeolog)

Further genes annotated to more specific terms (53):
- fgf13.L (fibroblast growth factor 13 L homeolog)
- ctnnb1.L (catenin beta 1 L homeolog)
- sox9.S (SRY-box 9 S homeolog)
- ankrd2.L (ankyrin repeat domain 2 (stretch responsive muscle) L homeolog)
- pou5f3.2.L (POU class 5 homeobox 3, gene 2 L homeolog)
- tmem53.L (transmembrane protein 53 L homeolog)
- prmt1.L (protein arginine methyltransferase 1 L homeolog)
- gsk3b.L (glycogen synthase kinase 3 beta L homeolog)
- ankrd2.S (ankyrin repeat domain 2 (stretch responsive muscle) S homeolog)
- zic2.L (Zic family member 2 L homeolog)
- irx2.L (iroquois homeobox 2 L homeolog)
- extl3.S (exostosin like glycosyltransferase 3 S homeolog)
- sdhaf2.L (succinate dehydrogenase complex assembly factor 2 L homeolog)
- bmp7.S (bone morphogenetic protein 7, gene 1 S homeolog)
- spsb3.L (splA/ryanodine receptor domain and SOCS box containing 3 L homeolog)
- tmem53.S (transmembrane protein 53 S homeolog)
- fbxw7.L (F-box and WD repeat domain containing 7 L homeolog)
- gpr137b.L (G protein-coupled receptor 137B L homeolog)
- fbn1.L (fibrillin 1 L homeolog)
- lmo4.2.S (LIM domain only 4, gene 2 S homeolog)
- irx3.L (iroquois homeobox 3 L homeolog)
- shoc2.S (SHOC2 leucine-rich repeat scaffold protein S homeolog)
- skic8.L (SKI8 subunit of superkiller complex L homeolog)
- zfp36l2.S (ZFP36 ring finger protein-like 2 S homeolog)
- zfp36l2.L (ZFP36 ring finger protein-like 2 L homeolog)
- mturn.S (maturin, neural progenitor differentiation regulator homolog (Xenopus) S homeolog)
- sdhaf2.S (succinate dehydrogenase complex assembly factor 2 S homeolog)
- foxi1.L (forkhead box I1 L homeolog)
- wnt8a.L (Wnt family member 8A L homeolog)
- pak3.L (p21 protein (Cdc42/Rac)-activated kinase 3 L homeolog)
- fbxw7.S (F-box and WD repeat domain containing 7 S homeolog)
- bmp7.L (bone morphogenetic protein 7, gene 1 L homeolog)
- cbfa2t2.L (CBFA2/RUNX1 translocation partner 2 L homeolog)
- irx1.S (iroquois homeobox 1 S homeolog)
- hes2.L (hes family bHLH transcription factor 2 L homeolog)
- tmem178a.S (transmembrane protein 178A S homeolog)
- rnf10.S (ring finger protein 10 S homeolog)
- rbpms2.S (RNA binding protein with multiple splicing 2 S homeolog)
- lmo4.2.L (LIM domain only 4, gene 2 L homeolog)
- tmem98.L (transmembrane protein 98 L homeolog)
- extl3.L (exostosin like glycosyltransferase 3 L homeolog)
- irx1.L (iroquois homeobox 1 L homeolog)
- qki.L (QKI, KH domain containing, RNA binding L homeolog)
- prtg.S (protogenin S homeolog)
- foxd3.L (forkhead box D3 L homeolog)
- qki.S (QKI, KH domain containing, RNA binding S homeolog)
- zic2.S (Zic family member 2 S homeolog)
- prtg.L (protogenin L homeolog)
- foxd3.S (forkhead box D3 S homeolog)
- fbn1.S (fibrillin 1 S homeolog)
- ventx1.L (VENT homeobox 1 gene 1 L homeolog)
- prmt1.S (protein arginine methyltransferase 1 S homeolog)
- foxg1.L (forkhead box G1 L homeolog)

GO term: negative regulation of cell differentiation
Any process that stops, prevents, or reduces the frequency, rate or extent of cell differentiation.
Identifier: GO:0045596
Synonyms: down regulation of cell differentiation; down-regulation of cell differentiation; downregulation of cell differentiation
Parent terms: is a regulation of cell differentiation; is a negative regulation of cellular process; is a negative regulation of developmental process
Regulates: negatively regulates cell differentiation
Child terms with annotated genes: negative regulation of cell fate commitment (2); negative regulation of epithelial to mesenchymal transition (4); negative regulation of cell development (23); negative regulation of epithelial cell differentiation (4); negative regulation of chondrocyte differentiation (1); negative regulation of fat cell differentiation (2); negative regulation of myeloid cell differentiation (12); negative regulation of myoblast differentiation (2); negative regulation of neuron differentiation (7); negative regulation of osteoblast differentiation (3); maintenance of animal organ identity (3); negative regulation of muscle cell differentiation (1); negative regulation of endodermal cell differentiation (1); negative regulation of cardiocyte differentiation (1); negative regulation of stem cell differentiation (2)
